Organism: Mus musculus
Source: miEAA, miRWalk Organs mature

microRNAs (17):
mmu-let-7a-5p, mmu-miR-106b-5p, mmu-miR-10b-5p, mmu-miR-122-5p, mmu-miR-127-3p, mmu-miR-135b-5p, mmu-miR-155-5p, mmu-miR-17-5p, mmu-miR-200a-3p, mmu-miR-200b-3p, mmu-miR-200c-3p, mmu-miR-204-5p, mmu-miR-20a-5p, mmu-miR-21a-5p, mmu-miR-223-3p, mmu-miR-31-5p, mmu-miR-429-3p

microRNA set: Lung
